# Tyrosine metabolism

Organism: Homo sapiens
Source: INOH, ConsensusPathDB

Genes (33):
ADH7, ADH5, FAH, ADH1B, TH, MAOB, MAOA, ALDH3A1, ADHFE1, DDC, DBH, ADH1C, ADH1A, GSTZ1, SDHA, COMT, ALDH3B2, SDHD, SDHC, AOC1, ADH4, AOC3, TAT, HGD, ALDH3B1,
PNMT, FH, HPD, AOC2, SDHB, TYR, ADH6, ALDH1A3
